Kinase: SRPK2 (SRSF protein kinase 2)
Organism: Homo sapiens
Source: PTMsigDB
Category: kinase substrate sites from in vitro kinase-to-phosphosite screens

Substrates and sites (16):
- ARHGAP21 (Rho GTPase activating protein 21): S442
- CAMSAP2 (calmodulin regulated spectrin associated protein family member 2): S1286; S1292
- CDK12 (cyclin dependent kinase 12): S249
- EPRS1 (glutamyl-prolyl-tRNA synthetase 1): S886
- FXR2 (FMR1 autosomal homolog 2): S603
- HNRNPK (heterogeneous nuclear ribonucleoprotein K): S260
- INF2 (inverted formin 2): S1194
- LSR (lipolysis stimulated lipoprotein receptor): S337
- MLF2 (myeloid leukemia factor 2): S238
- PHACTR4 (phosphatase and actin regulator 4): S101
- PRP4K (pre-mRNA processing factor kinase PRP4K): S580
- RBM15 (RNA binding motif protein 15): S626; S250
- SRPK2 (SRSF protein kinase 2): S380
- SRRM2 (serine/arginine repetitive matrix 2): S2694; S1648; S1657; S1539; S1101; S1102
- SRSF2 (serine and arginine rich splicing factor 2): S2; Y3
- YTHDC1 (YTH N6-methyladenosine RNA binding protein C1): S308
